# ZNF229 (zinc finger protein 229)

Organism: Homo sapiens
Source: ChEA3 tissue library, colon
Content: genes co-expressed with the factor in samples of this tissue

Co-expressed genes (300):
RNF7P1 AC006355.3 CCDC172 RP11-281J9.1 RP11-673D15.9 AC002519.6 RP11-1042B17.1 RPS17P14 RPS3AP50 PCNPP5 APOOP4 RP11-316M21.9 RPL23P11 PIGFP1 RP11-312B8.2 RPL7AP56 RP11-953B20.2 RP11-331H2.3 HAUS1P2 FAM220CP RPL10AP3 CBX3P7 RPL31P1 RP11-861E21.3 CTD-2564P9.3
DYNLL1P5 LL22NC03-75A1.9 SOD1P2 AC092570.1 RP4-539M6.18 RPS10P18 RP11-1082L8.1 RP1-161C16.1 RP11-325O24.1 SERPINB11 TUBB8P3 AL050303.12 RPL26P37 ATP5PDP3 SDHCP4 ATP5MC1P3 RP11-1H15.1 AC006326.3 RP11-807E13.3 RP11-180P8.5 RP11-793K1.1 RP4-633I8.3 CTD-2186M15.1 UQCRHP2 RP1-276J11.2
THAP12P8 RP11-67P15.1 RP11-702F3.2 ADH7 CDC42P2 ALG1L7P RP3-323K23.3 RPL36AP48 RP1-140K8.2 USP50 RP3-403A15.1 RP11-332L8.1 RP11-841C19.1 RPL21P136 FAM209B SPCS2P3 OR7A17 PIP5K1P1 NOL8P1 PFN1P11 AC008592.3 RP11-283C24.2 AC013429.5 RP11-118F2.2 EEF1GP2
MTND2P29 ATP5F1AP8 IGBP1P1 HMGB1P44 RPL23AP3 R3HDM2P2 RP11-468H14.1 RP11-599B13.9 VDAC1P7 CHRNA1 VPS25P1 AC013399.3 DYNC1I2P1 SNRPEP3 RP11-120B7.1 AC005752.10 MTND1P15 POM121L8P HMGB3P24 AC004066.2 FABP5P10 RP11-90H3.2 RPL29P3 MTHFD2P7 AC019181.3
ST13P2 PHB1P9 RP11-69H7.4 HIGD1AP10 UBE2D3P1 DYNLL1P6 DCAF8L2 RP11-750I4.2 AC005300.5 CIMAP2 AC007237.2 RPSAP31 AC009963.5 AC090602.2 RPL17P26 PPFIA2 RP11-207F8.1 NPM1P5 CSRP3 RP11-43P5.1 RP11-587D21.1 RPL37P23 RP11-120J4.1 NPM1P36 HSPE1P6
GIMAP3P USP8P1 HNRNPA1P15 PES1P2 RPS10P27 IGKV2-14 AC133965.1 PMPCAP1 CCT5P1 RP5-994D16.12 PPP1R2P6 PHB1P16 CHEK2P2 RP11-8P13.1 RP5-849H19.2 RPL9P31 CCDC74BP1 XRCC6P3 IGHV3OR16-6 HIGD1AP3 RPS20P25 RP11-377D9.1 LLPHP2 RPL21P66 FEN1P1
RPL5P7 DYNLL1P2 GOT2P3 UBBP2 RP11-467I20.3 AC006026.9 RPL7P51 RPL18P11 RP11-133N21.7 RP11-382A20.1 VDAC1P10 KRT79 CR1L RP11-530I17.2 NRBF2P3 TRAV20 BMPR1AP2 RPL31P41 RPL23AP91 IGLV3-6 RP11-707G14.8 RPL18AP2 ZC4H2 RP11-63K6.1 PPP1R42
RP3-467N11.2 PDCL3P3 RP3-445O10.1 RP11-15E18.5 FCF1P2 PDCL3P4 AC073551.1 BOLA2P2 AL356585.1 AL356585.2 CTD-2194F4.2 RPL7AP60 AC006483.5 RP11-136I14.3 HNRNPA3P8 EIF3LP1 KRT17P1 RP11-293I14.2 AC009500.2 ELOCP29 RP11-232L2.1 RP1-164F3.8 RP11-728C8.1 HIGD1AP9 SCGB2B2
AC140076.1 RP11-685B14.1 RPL18P13 HMGB1P9 RP1-303A1.1 RP11-75A9.3 BCL2L13 FAM86MP ARPC3P5 RP11-419L20.2 MTCO1P14 AC108039.1 PKMP4 CTB-1I21.2 CYCSP43 AP000343.1 RP11-364M6.1 RP11-345K20.2 KRT222 RP1-146I3.1 KB-1396H2.2 AC008155.2 AP000436.4 AC073410.1 RP3-399J4.2
AHCYP4 RP11-14K2.1 RP11-458F8.3 RPS27AP3 GAPDHP14 RP11-23E10.4 HMGN2P11 HMGB1P18 AC138517.4 COX7A2P2 RP11-689J19.1 GOT2P2 PSG7 CYP4F62P PARP4P1 KRT18P41 ACSM1 RPL5P14 BTF3P6 RP11-151F5.2 CTC-457E21.5 CFAP90 ZNF418 RP11-400K9.2 MTND4P13
CTC-329H14.1 RP11-378J18.6 RP6-218J18.2 RP11-568J23.1 GAPDHP46 RP11-267M23.6 RP11-302F12.2 RP1-253B10.1 RP3-468K18.5 RPSAP8 IGKV1OR2-11 IGKV1OR2-9 RP11-234N17.1 ANKMY2 AC009414.1 DAZAP2P1 NPM1P4 RPL36AP13 RPL29P11 RPL22P11 CTD-2086L14.1 AC002069.5 RP11-546B8.5 NPM1P8 SRSF12
RPS10P28 RPLP1P11 ATP5MC2P1 RP4-597J3.1 CTC-398G3.2 MYL12AP1 CAP1P2 HSP90AB6P AC090505.5 ATP5MGP2 AC006445.7 EEF1B2P1 YWHAZP3 ASS1P9 ENO1P1 RPL7AP71 RPL12P12 RP11-451J24.1 CCT5P2 KRT18P43 BMS1P8 ARL9 HNRNPA1P2 CXorf58 PSPHP1
